cyclosporin A binding (GO:0016018)
Mus musculus, miEAA, GO Annotations indirect mature

microRNAs (27):
mmu-let-7b-5p mmu-miR-10a-5p mmu-miR-10b-5p mmu-miR-1192 mmu-miR-1195 mmu-miR-1199-5p mmu-miR-129-5p mmu-miR-15a-5p mmu-miR-17-5p mmu-miR-181a-5p mmu-miR-26a-5p mmu-miR-290a-5p mmu-miR-292a-5p mmu-miR-3089-5p mmu-miR-30b-3p mmu-miR-30e-5p mmu-miR-324-3p mmu-miR-339-5p mmu-miR-340-5p mmu-miR-34b-5p mmu-miR-495-3p mmu-miR-499-5p mmu-miR-5135 mmu-miR-665-3p mmu-miR-804
mmu-miR-876-5p mmu-miR-9-5p
